Organism: Homo sapiens
Source: miEAA, TransmiR Tissues precursor

microRNAs (1366):
hsa-let-7a-1, hsa-let-7a-2, hsa-let-7a-3, hsa-let-7b, hsa-let-7c, hsa-let-7d, hsa-let-7e, hsa-let-7f-1, hsa-let-7f-2, hsa-let-7g, hsa-let-7i, hsa-mir-1-2, hsa-mir-100, hsa-mir-101-1, hsa-mir-101-2, hsa-mir-10392, hsa-mir-10393, hsa-mir-10394, hsa-mir-10395, hsa-mir-10396a, hsa-mir-10397, hsa-mir-10398, hsa-mir-10399, hsa-mir-103a-1, hsa-mir-103a-2,
hsa-mir-10400, hsa-mir-10522, hsa-mir-10523, hsa-mir-10525, hsa-mir-10526, hsa-mir-10527, hsa-mir-106b, hsa-mir-107, hsa-mir-10a, hsa-mir-10b, hsa-mir-11181, hsa-mir-11399, hsa-mir-11401, hsa-mir-1178, hsa-mir-1179, hsa-mir-1180, hsa-mir-1181, hsa-mir-1182, hsa-mir-1183, hsa-mir-1184-1, hsa-mir-1184-2, hsa-mir-1184-3, hsa-mir-1199, hsa-mir-1200, hsa-mir-1203,
hsa-mir-1204, hsa-mir-1205, hsa-mir-1206, hsa-mir-1207, hsa-mir-12114, hsa-mir-12115, hsa-mir-12117, hsa-mir-12118, hsa-mir-12119, hsa-mir-12120, hsa-mir-12121, hsa-mir-12122, hsa-mir-12124, hsa-mir-12125, hsa-mir-12126, hsa-mir-12127, hsa-mir-12129, hsa-mir-12130, hsa-mir-12132, hsa-mir-12133, hsa-mir-12135, hsa-mir-12136, hsa-mir-1224, hsa-mir-1225, hsa-mir-1226,
hsa-mir-1227, hsa-mir-1228, hsa-mir-1229, hsa-mir-1231, hsa-mir-1233-1, hsa-mir-1233-2, hsa-mir-1234, hsa-mir-1236, hsa-mir-1237, hsa-mir-1238, hsa-mir-124-2, hsa-mir-124-3, hsa-mir-1243, hsa-mir-1244-1, hsa-mir-1245a, hsa-mir-1245b, hsa-mir-1247, hsa-mir-1248, hsa-mir-1249, hsa-mir-1250, hsa-mir-1252, hsa-mir-1253, hsa-mir-1255a, hsa-mir-1255b-2, hsa-mir-1256,
hsa-mir-125a, hsa-mir-125b-1, hsa-mir-125b-2, hsa-mir-126, hsa-mir-1260a, hsa-mir-1260b, hsa-mir-1262, hsa-mir-1266, hsa-mir-1268a, hsa-mir-1268b, hsa-mir-1270, hsa-mir-1271, hsa-mir-1272, hsa-mir-1273c, hsa-mir-1273h, hsa-mir-1276, hsa-mir-1277, hsa-mir-1278, hsa-mir-128-1, hsa-mir-128-2, hsa-mir-1281, hsa-mir-1282, hsa-mir-1284, hsa-mir-1285-1, hsa-mir-1285-2,
hsa-mir-1286, hsa-mir-1287, hsa-mir-1288, hsa-mir-1289-1, hsa-mir-1289-2, hsa-mir-129-1, hsa-mir-129-2, hsa-mir-1290, hsa-mir-1291, hsa-mir-1292, hsa-mir-1293, hsa-mir-1294, hsa-mir-1296, hsa-mir-1301, hsa-mir-1302-10, hsa-mir-1302-11, hsa-mir-1302-2, hsa-mir-1302-3, hsa-mir-1302-4, hsa-mir-1302-5, hsa-mir-1302-9, hsa-mir-1303, hsa-mir-1304, hsa-mir-1306, hsa-mir-1307,
hsa-mir-130a, hsa-mir-130b, hsa-mir-132, hsa-mir-1322, hsa-mir-1324, hsa-mir-133a-1, hsa-mir-133b, hsa-mir-1343, hsa-mir-135b, hsa-mir-137, hsa-mir-138-1, hsa-mir-139, hsa-mir-140, hsa-mir-141, hsa-mir-143, hsa-mir-145, hsa-mir-1469, hsa-mir-146a, hsa-mir-146b, hsa-mir-1470, hsa-mir-147b, hsa-mir-148a, hsa-mir-148b, hsa-mir-149, hsa-mir-150,
hsa-mir-151a, hsa-mir-151b, hsa-mir-152, hsa-mir-153-1, hsa-mir-153-2, hsa-mir-1537, hsa-mir-1538, hsa-mir-1539, hsa-mir-155, hsa-mir-15a, hsa-mir-15b, hsa-mir-16-1, hsa-mir-16-2, hsa-mir-17, hsa-mir-181a-1, hsa-mir-181a-2, hsa-mir-181b-1, hsa-mir-181b-2, hsa-mir-181c, hsa-mir-181d, hsa-mir-1825, hsa-mir-1827, hsa-mir-183, hsa-mir-184, hsa-mir-1843,
hsa-mir-185, hsa-mir-186, hsa-mir-187, hsa-mir-188, hsa-mir-18a, hsa-mir-1908, hsa-mir-1909, hsa-mir-190a, hsa-mir-191, hsa-mir-1910, hsa-mir-1913, hsa-mir-1914, hsa-mir-1915, hsa-mir-192, hsa-mir-193a, hsa-mir-193b, hsa-mir-194-1, hsa-mir-194-2, hsa-mir-195, hsa-mir-196a-1, hsa-mir-196a-2, hsa-mir-196b, hsa-mir-197, hsa-mir-1976, hsa-mir-198,
hsa-mir-199a-1, hsa-mir-19a, hsa-mir-19b-1, hsa-mir-200a, hsa-mir-200b, hsa-mir-200c, hsa-mir-202, hsa-mir-203a, hsa-mir-203b, hsa-mir-2052, hsa-mir-20a, hsa-mir-21, hsa-mir-210, hsa-mir-211, hsa-mir-2110, hsa-mir-2116, hsa-mir-2117, hsa-mir-212, hsa-mir-214, hsa-mir-215, hsa-mir-216a, hsa-mir-218-1, hsa-mir-218-2, hsa-mir-219a-1, hsa-mir-219b,
hsa-mir-22, hsa-mir-221, hsa-mir-222, hsa-mir-224, hsa-mir-2276, hsa-mir-2277, hsa-mir-2278, hsa-mir-2355, hsa-mir-23a, hsa-mir-23b, hsa-mir-24-1, hsa-mir-24-2, hsa-mir-2467, hsa-mir-25, hsa-mir-2681, hsa-mir-2682, hsa-mir-26a-1, hsa-mir-26a-2, hsa-mir-26b, hsa-mir-27a, hsa-mir-27b, hsa-mir-28, hsa-mir-2861, hsa-mir-2909, hsa-mir-296,
hsa-mir-298, hsa-mir-29a, hsa-mir-29b-1, hsa-mir-29b-2, hsa-mir-29c, hsa-mir-301a, hsa-mir-301b, hsa-mir-3059, hsa-mir-3064, hsa-mir-3065, hsa-mir-3074, hsa-mir-3085, hsa-mir-30a, hsa-mir-30b, hsa-mir-30c-1, hsa-mir-30c-2, hsa-mir-30d, hsa-mir-30e, hsa-mir-31, hsa-mir-3115, hsa-mir-3116-1, hsa-mir-3116-2, hsa-mir-3117, hsa-mir-3120, hsa-mir-3121,
hsa-mir-3122, hsa-mir-3124, hsa-mir-3125, hsa-mir-3126, hsa-mir-3127, hsa-mir-3128, hsa-mir-3129, hsa-mir-3130-1, hsa-mir-3130-2, hsa-mir-3131, hsa-mir-3132, hsa-mir-3133, hsa-mir-3134, hsa-mir-3135a, hsa-mir-3135b, hsa-mir-3136, hsa-mir-3137, hsa-mir-3138, hsa-mir-3139, hsa-mir-3140, hsa-mir-3141, hsa-mir-3142, hsa-mir-3143, hsa-mir-3144, hsa-mir-3146,
hsa-mir-3148, hsa-mir-3150a, hsa-mir-3150b, hsa-mir-3152, hsa-mir-3153, hsa-mir-3155a, hsa-mir-3155b, hsa-mir-3157, hsa-mir-3158-1, hsa-mir-3158-2, hsa-mir-3159, hsa-mir-3160-1, hsa-mir-3161, hsa-mir-3162, hsa-mir-3163, hsa-mir-3164, hsa-mir-3165, hsa-mir-3166, hsa-mir-3167, hsa-mir-3168, hsa-mir-3170, hsa-mir-3171, hsa-mir-3173, hsa-mir-3174, hsa-mir-3175,
hsa-mir-3176, hsa-mir-3177, hsa-mir-3178, hsa-mir-3179-1, hsa-mir-3179-2, hsa-mir-3179-3, hsa-mir-3179-4, hsa-mir-3180-1, hsa-mir-3180-2, hsa-mir-3180-3, hsa-mir-3180-4, hsa-mir-3180-5, hsa-mir-3181, hsa-mir-3182, hsa-mir-3183, hsa-mir-3184, hsa-mir-3185, hsa-mir-3187, hsa-mir-3188, hsa-mir-3189, hsa-mir-3190, hsa-mir-3191, hsa-mir-3192, hsa-mir-3193, hsa-mir-3194,
hsa-mir-3196, hsa-mir-3197, hsa-mir-3198-1, hsa-mir-3198-2, hsa-mir-3199-1, hsa-mir-3199-2, hsa-mir-32, hsa-mir-3200, hsa-mir-3202-1, hsa-mir-320a, hsa-mir-320b-1, hsa-mir-320b-2, hsa-mir-320e, hsa-mir-324, hsa-mir-325, hsa-mir-326, hsa-mir-330, hsa-mir-331, hsa-mir-335, hsa-mir-338, hsa-mir-339, hsa-mir-33a, hsa-mir-33b, hsa-mir-340, hsa-mir-342,
hsa-mir-345, hsa-mir-346, hsa-mir-34a, hsa-mir-34b, hsa-mir-34c, hsa-mir-3529, hsa-mir-3605, hsa-mir-3609, hsa-mir-361, hsa-mir-3610, hsa-mir-3611, hsa-mir-3613, hsa-mir-3614, hsa-mir-3615, hsa-mir-3618, hsa-mir-3619, hsa-mir-362, hsa-mir-3620, hsa-mir-3621, hsa-mir-3622a, hsa-mir-3622b, hsa-mir-3646, hsa-mir-3648-2, hsa-mir-3649, hsa-mir-3650,
hsa-mir-3651, hsa-mir-3652, hsa-mir-3654, hsa-mir-3655, hsa-mir-3657, hsa-mir-3658, hsa-mir-3659, hsa-mir-365a, hsa-mir-365b, hsa-mir-3660, hsa-mir-3661, hsa-mir-3662, hsa-mir-3663, hsa-mir-3665, hsa-mir-3666, hsa-mir-3667, hsa-mir-3668, hsa-mir-3671, hsa-mir-3674, hsa-mir-3675, hsa-mir-3677, hsa-mir-3678, hsa-mir-3679, hsa-mir-3680-1, hsa-mir-3680-2,
hsa-mir-3681, hsa-mir-3682, hsa-mir-3684, hsa-mir-3686, hsa-mir-3688-2, hsa-mir-3690-1, hsa-mir-3690-2, hsa-mir-3691, hsa-mir-3692, hsa-mir-370, hsa-mir-3714, hsa-mir-374a, hsa-mir-374b, hsa-mir-375, hsa-mir-378a, hsa-mir-378d-2, hsa-mir-378i, hsa-mir-378j, hsa-mir-383, hsa-mir-3907, hsa-mir-3908, hsa-mir-3909, hsa-mir-3912, hsa-mir-3913-1, hsa-mir-3913-2,
hsa-mir-3915, hsa-mir-3916, hsa-mir-3917, hsa-mir-3919, hsa-mir-3922, hsa-mir-3924, hsa-mir-3925, hsa-mir-3926-1, hsa-mir-3926-2, hsa-mir-3928, hsa-mir-3929, hsa-mir-3934, hsa-mir-3935, hsa-mir-3936, hsa-mir-3939, hsa-mir-3940, hsa-mir-3941, hsa-mir-3942, hsa-mir-3943, hsa-mir-3944, hsa-mir-3960, hsa-mir-3972, hsa-mir-3973, hsa-mir-3975, hsa-mir-3978,
hsa-mir-421, hsa-mir-422a, hsa-mir-423, hsa-mir-424, hsa-mir-425, hsa-mir-4251, hsa-mir-4254, hsa-mir-4255, hsa-mir-4256, hsa-mir-4257, hsa-mir-4258, hsa-mir-4259, hsa-mir-4260, hsa-mir-4261, hsa-mir-4263, hsa-mir-4267, hsa-mir-4274, hsa-mir-4276, hsa-mir-4278, hsa-mir-4279, hsa-mir-4280, hsa-mir-4282, hsa-mir-4284, hsa-mir-4285, hsa-mir-4287,
hsa-mir-4289, hsa-mir-429, hsa-mir-4291, hsa-mir-4292, hsa-mir-4293, hsa-mir-4295, hsa-mir-4296, hsa-mir-4297, hsa-mir-4298, hsa-mir-4299, hsa-mir-4301, hsa-mir-4302, hsa-mir-4304, hsa-mir-4306, hsa-mir-4307, hsa-mir-4308, hsa-mir-4310, hsa-mir-4312, hsa-mir-4314, hsa-mir-4315-1, hsa-mir-4315-2, hsa-mir-4316, hsa-mir-4317, hsa-mir-4319, hsa-mir-4320,
hsa-mir-4321, hsa-mir-4322, hsa-mir-4323, hsa-mir-4324, hsa-mir-4326, hsa-mir-4329, hsa-mir-4420, hsa-mir-4421, hsa-mir-4422, hsa-mir-4424, hsa-mir-4425, hsa-mir-4427, hsa-mir-4428, hsa-mir-4429, hsa-mir-4434, hsa-mir-4435-1, hsa-mir-4435-2, hsa-mir-4436b-1, hsa-mir-4438, hsa-mir-4440, hsa-mir-4441, hsa-mir-4442, hsa-mir-4443, hsa-mir-4444-1, hsa-mir-4444-2,
hsa-mir-4446, hsa-mir-4447, hsa-mir-4448, hsa-mir-4449, hsa-mir-4450, hsa-mir-4451, hsa-mir-4452, hsa-mir-4453, hsa-mir-4455, hsa-mir-4457, hsa-mir-4458, hsa-mir-4462, hsa-mir-4463, hsa-mir-4466, hsa-mir-4467, hsa-mir-4469, hsa-mir-4470, hsa-mir-4471, hsa-mir-4473, hsa-mir-4474, hsa-mir-4476, hsa-mir-4477a, hsa-mir-4477b, hsa-mir-4478, hsa-mir-4479,
hsa-mir-4480, hsa-mir-4481, hsa-mir-4482, hsa-mir-4483, hsa-mir-4485, hsa-mir-4487, hsa-mir-4488, hsa-mir-4489, hsa-mir-4492, hsa-mir-4495, hsa-mir-4496, hsa-mir-4497, hsa-mir-4498, hsa-mir-4499, hsa-mir-449a, hsa-mir-449b, hsa-mir-449c, hsa-mir-4500, hsa-mir-4503, hsa-mir-4504, hsa-mir-4505, hsa-mir-4506, hsa-mir-4508, hsa-mir-450a-1, hsa-mir-450a-2,
hsa-mir-450b, hsa-mir-4511, hsa-mir-4512, hsa-mir-4513, hsa-mir-4514, hsa-mir-4515, hsa-mir-4516, hsa-mir-4517, hsa-mir-4518, hsa-mir-4519, hsa-mir-452, hsa-mir-4520-2, hsa-mir-4521, hsa-mir-4522, hsa-mir-4523, hsa-mir-4525, hsa-mir-4526, hsa-mir-4527, hsa-mir-4529, hsa-mir-4530, hsa-mir-4531, hsa-mir-4534, hsa-mir-4536-2, hsa-mir-454, hsa-mir-4540,
hsa-mir-455, hsa-mir-4632, hsa-mir-4633, hsa-mir-4635, hsa-mir-4636, hsa-mir-4637, hsa-mir-4638, hsa-mir-4639, hsa-mir-4640, hsa-mir-4641, hsa-mir-4642, hsa-mir-4644, hsa-mir-4645, hsa-mir-4646, hsa-mir-4647, hsa-mir-4648, hsa-mir-4651, hsa-mir-4652, hsa-mir-4653, hsa-mir-4654, hsa-mir-4655, hsa-mir-4656, hsa-mir-4657, hsa-mir-4658, hsa-mir-4659a,
hsa-mir-4660, hsa-mir-4663, hsa-mir-4664, hsa-mir-4665, hsa-mir-4666a, hsa-mir-4667, hsa-mir-4668, hsa-mir-4669, hsa-mir-4671, hsa-mir-4672, hsa-mir-4673, hsa-mir-4674, hsa-mir-4676, hsa-mir-4677, hsa-mir-4678, hsa-mir-4680, hsa-mir-4681, hsa-mir-4683, hsa-mir-4684, hsa-mir-4685, hsa-mir-4686, hsa-mir-4687, hsa-mir-4688, hsa-mir-4690, hsa-mir-4691,
hsa-mir-4692, hsa-mir-4695, hsa-mir-4698, hsa-mir-4700, hsa-mir-4701, hsa-mir-4705, hsa-mir-4706, hsa-mir-4707, hsa-mir-4709, hsa-mir-4710, hsa-mir-4712, hsa-mir-4714, hsa-mir-4715, hsa-mir-4716, hsa-mir-4720, hsa-mir-4721, hsa-mir-4722, hsa-mir-4723, hsa-mir-4724, hsa-mir-4725, hsa-mir-4726, hsa-mir-4727, hsa-mir-4728, hsa-mir-4729, hsa-mir-4730,
hsa-mir-4731, hsa-mir-4733, hsa-mir-4734, hsa-mir-4735, hsa-mir-4736, hsa-mir-4737, hsa-mir-4738, hsa-mir-4739, hsa-mir-4740, hsa-mir-4741, hsa-mir-4742, hsa-mir-4743, hsa-mir-4744, hsa-mir-4745, hsa-mir-4747, hsa-mir-4748, hsa-mir-4749, hsa-mir-4750, hsa-mir-4751, hsa-mir-4753, hsa-mir-4754, hsa-mir-4755, hsa-mir-4756, hsa-mir-4757, hsa-mir-4758,
hsa-mir-4760, hsa-mir-4761, hsa-mir-4762, hsa-mir-4763, hsa-mir-4764, hsa-mir-4765, hsa-mir-4766, hsa-mir-4767, hsa-mir-4768, hsa-mir-4769, hsa-mir-4770, hsa-mir-4771-1, hsa-mir-4771-2, hsa-mir-4773-1, hsa-mir-4773-2, hsa-mir-4774, hsa-mir-4775, hsa-mir-4776-1, hsa-mir-4776-2, hsa-mir-4777, hsa-mir-4779, hsa-mir-4781, hsa-mir-4782, hsa-mir-4783, hsa-mir-4784,
hsa-mir-4785, hsa-mir-4786, hsa-mir-4787, hsa-mir-4788, hsa-mir-4789, hsa-mir-4793, hsa-mir-4794, hsa-mir-4795, hsa-mir-4796, hsa-mir-4797, hsa-mir-4798, hsa-mir-4799, hsa-mir-4800, hsa-mir-4802, hsa-mir-4804, hsa-mir-483, hsa-mir-484, hsa-mir-486-1, hsa-mir-486-2, hsa-mir-491, hsa-mir-497, hsa-mir-4999, hsa-mir-499a, hsa-mir-5000, hsa-mir-5001,
hsa-mir-5002, hsa-mir-5003, hsa-mir-5004, hsa-mir-5006, hsa-mir-5008, hsa-mir-5009, hsa-mir-500a, hsa-mir-500b, hsa-mir-501, hsa-mir-5010, hsa-mir-502, hsa-mir-503, hsa-mir-504, hsa-mir-5047, hsa-mir-505, hsa-mir-5087, hsa-mir-5088, hsa-mir-5089, hsa-mir-5090, hsa-mir-5091, hsa-mir-5092, hsa-mir-5093, hsa-mir-5094, hsa-mir-5187, hsa-mir-5188,
hsa-mir-5189, hsa-mir-5190, hsa-mir-5191, hsa-mir-5192, hsa-mir-5193, hsa-mir-5194, hsa-mir-5196, hsa-mir-5197, hsa-mir-521-1, hsa-mir-522, hsa-mir-532, hsa-mir-542, hsa-mir-544b, hsa-mir-545, hsa-mir-548a-3, hsa-mir-548aa-2, hsa-mir-548ac, hsa-mir-548ah, hsa-mir-548ak, hsa-mir-548al, hsa-mir-548am, hsa-mir-548an, hsa-mir-548aq, hsa-mir-548ar, hsa-mir-548as,
hsa-mir-548at, hsa-mir-548au, hsa-mir-548av, hsa-mir-548aw, hsa-mir-548ay, hsa-mir-548b, hsa-mir-548bb, hsa-mir-548c, hsa-mir-548d-1, hsa-mir-548d-2, hsa-mir-548e, hsa-mir-548f-1, hsa-mir-548f-3, hsa-mir-548f-5, hsa-mir-548h-1, hsa-mir-548h-2, hsa-mir-548h-3, hsa-mir-548j, hsa-mir-548k, hsa-mir-548l, hsa-mir-548n, hsa-mir-548o-2, hsa-mir-548p, hsa-mir-548q, hsa-mir-548s,
hsa-mir-548t, hsa-mir-548u, hsa-mir-548v, hsa-mir-548x-2, hsa-mir-548z, hsa-mir-550a-1, hsa-mir-550a-2, hsa-mir-550a-3, hsa-mir-550b-1, hsa-mir-551a, hsa-mir-551b, hsa-mir-553, hsa-mir-554, hsa-mir-555, hsa-mir-556, hsa-mir-5571, hsa-mir-5572, hsa-mir-558, hsa-mir-5580, hsa-mir-5581, hsa-mir-5582, hsa-mir-5583-2, hsa-mir-5584, hsa-mir-5585, hsa-mir-5587,
hsa-mir-5588, hsa-mir-5589, hsa-mir-559, hsa-mir-5591, hsa-mir-561, hsa-mir-562, hsa-mir-564, hsa-mir-567, hsa-mir-568, hsa-mir-5680, hsa-mir-5682, hsa-mir-5684, hsa-mir-5687, hsa-mir-5688, hsa-mir-5689, hsa-mir-569, hsa-mir-5690, hsa-mir-5691, hsa-mir-5692b, hsa-mir-5692c-2, hsa-mir-5695, hsa-mir-5696, hsa-mir-5697, hsa-mir-5698, hsa-mir-570,
hsa-mir-5700, hsa-mir-5702, hsa-mir-5703, hsa-mir-5704, hsa-mir-5705, hsa-mir-5706, hsa-mir-5707, hsa-mir-5708, hsa-mir-571, hsa-mir-572, hsa-mir-574, hsa-mir-575, hsa-mir-576, hsa-mir-577, hsa-mir-578, hsa-mir-5787, hsa-mir-579, hsa-mir-580, hsa-mir-581, hsa-mir-582, hsa-mir-583, hsa-mir-584, hsa-mir-585, hsa-mir-586, hsa-mir-587,
hsa-mir-588, hsa-mir-589, hsa-mir-590, hsa-mir-591, hsa-mir-592, hsa-mir-593, hsa-mir-595, hsa-mir-596, hsa-mir-597, hsa-mir-598, hsa-mir-600, hsa-mir-601, hsa-mir-602, hsa-mir-603, hsa-mir-604, hsa-mir-605, hsa-mir-606, hsa-mir-6068, hsa-mir-6069, hsa-mir-607, hsa-mir-6070, hsa-mir-6073, hsa-mir-6075, hsa-mir-6076, hsa-mir-6077,
hsa-mir-6079, hsa-mir-608, hsa-mir-6080, hsa-mir-6081, hsa-mir-6083, hsa-mir-6084, hsa-mir-6086, hsa-mir-6089-1, hsa-mir-6089-2, hsa-mir-609, hsa-mir-6090, hsa-mir-611, hsa-mir-612, hsa-mir-6124, hsa-mir-6125, hsa-mir-6129, hsa-mir-613, hsa-mir-6132, hsa-mir-6133, hsa-mir-614, hsa-mir-615, hsa-mir-616, hsa-mir-6165, hsa-mir-617, hsa-mir-619,
hsa-mir-620, hsa-mir-621, hsa-mir-623, hsa-mir-624, hsa-mir-625, hsa-mir-626, hsa-mir-627, hsa-mir-628, hsa-mir-629, hsa-mir-630, hsa-mir-632, hsa-mir-633, hsa-mir-634, hsa-mir-635, hsa-mir-636, hsa-mir-637, hsa-mir-638, hsa-mir-639, hsa-mir-640, hsa-mir-641, hsa-mir-642a, hsa-mir-642b, hsa-mir-643, hsa-mir-644a, hsa-mir-646,
hsa-mir-647, hsa-mir-648, hsa-mir-649, hsa-mir-6499, hsa-mir-6500, hsa-mir-6501, hsa-mir-6504, hsa-mir-6505, hsa-mir-6506, hsa-mir-6508, hsa-mir-6509, hsa-mir-651, hsa-mir-6510, hsa-mir-6511a-1, hsa-mir-6511a-2, hsa-mir-6511a-3, hsa-mir-6511a-4, hsa-mir-6511b-1, hsa-mir-6511b-2, hsa-mir-6512, hsa-mir-6513, hsa-mir-6514, hsa-mir-6515, hsa-mir-6516, hsa-mir-652,
hsa-mir-6529, hsa-mir-657, hsa-mir-658, hsa-mir-659, hsa-mir-660, hsa-mir-661, hsa-mir-662, hsa-mir-663a, hsa-mir-664a, hsa-mir-664b, hsa-mir-670, hsa-mir-671, hsa-mir-6716, hsa-mir-6717, hsa-mir-6718, hsa-mir-6719, hsa-mir-6720, hsa-mir-6721, hsa-mir-6726, hsa-mir-6727, hsa-mir-6728, hsa-mir-6729, hsa-mir-6730, hsa-mir-6731, hsa-mir-6732,
hsa-mir-6733, hsa-mir-6734, hsa-mir-6735, hsa-mir-6736, hsa-mir-6737, hsa-mir-6738, hsa-mir-6739, hsa-mir-6740, hsa-mir-6741, hsa-mir-6742, hsa-mir-6743, hsa-mir-6744, hsa-mir-6745, hsa-mir-6746, hsa-mir-6747, hsa-mir-6748, hsa-mir-6749, hsa-mir-675, hsa-mir-6750, hsa-mir-6751, hsa-mir-6752, hsa-mir-6753, hsa-mir-6754, hsa-mir-6755, hsa-mir-6756,
hsa-mir-6757, hsa-mir-6758, hsa-mir-6759, hsa-mir-676, hsa-mir-6760, hsa-mir-6761, hsa-mir-6762, hsa-mir-6763, hsa-mir-6764, hsa-mir-6765, hsa-mir-6766, hsa-mir-6767, hsa-mir-6768, hsa-mir-6769a, hsa-mir-6769b, hsa-mir-6770-1, hsa-mir-6770-2, hsa-mir-6770-3, hsa-mir-6771, hsa-mir-6772, hsa-mir-6773, hsa-mir-6774, hsa-mir-6775, hsa-mir-6776, hsa-mir-6777,
hsa-mir-6778, hsa-mir-6779, hsa-mir-6780a, hsa-mir-6780b, hsa-mir-6781, hsa-mir-6782, hsa-mir-6783, hsa-mir-6784, hsa-mir-6785, hsa-mir-6786, hsa-mir-6787, hsa-mir-6788, hsa-mir-6789, hsa-mir-6790, hsa-mir-6791, hsa-mir-6792, hsa-mir-6793, hsa-mir-6794, hsa-mir-6795, hsa-mir-6796, hsa-mir-6797, hsa-mir-6798, hsa-mir-6799, hsa-mir-6800, hsa-mir-6801,
hsa-mir-6802, hsa-mir-6803, hsa-mir-6804, hsa-mir-6805, hsa-mir-6806, hsa-mir-6807, hsa-mir-6808, hsa-mir-6809, hsa-mir-6810, hsa-mir-6811, hsa-mir-6812, hsa-mir-6813, hsa-mir-6814, hsa-mir-6815, hsa-mir-6816, hsa-mir-6817, hsa-mir-6818, hsa-mir-6819, hsa-mir-6820, hsa-mir-6821, hsa-mir-6822, hsa-mir-6823, hsa-mir-6824, hsa-mir-6825, hsa-mir-6826,
hsa-mir-6827, hsa-mir-6828, hsa-mir-6829, hsa-mir-6830, hsa-mir-6831, hsa-mir-6832, hsa-mir-6833, hsa-mir-6834, hsa-mir-6835, hsa-mir-6836, hsa-mir-6837, hsa-mir-6838, hsa-mir-6839, hsa-mir-6840, hsa-mir-6841, hsa-mir-6842, hsa-mir-6843, hsa-mir-6844, hsa-mir-6845, hsa-mir-6846, hsa-mir-6847, hsa-mir-6848, hsa-mir-6849, hsa-mir-6850, hsa-mir-6851,
hsa-mir-6852, hsa-mir-6853, hsa-mir-6854, hsa-mir-6855, hsa-mir-6856, hsa-mir-6857, hsa-mir-6858, hsa-mir-6859-1, hsa-mir-6859-3, hsa-mir-6860, hsa-mir-6861, hsa-mir-6862-1, hsa-mir-6862-2, hsa-mir-6863, hsa-mir-6864, hsa-mir-6865, hsa-mir-6866, hsa-mir-6867, hsa-mir-6868, hsa-mir-6869, hsa-mir-6870, hsa-mir-6871, hsa-mir-6872, hsa-mir-6873, hsa-mir-6874,
hsa-mir-6875, hsa-mir-6876, hsa-mir-6877, hsa-mir-6878, hsa-mir-6879, hsa-mir-6880, hsa-mir-6881, hsa-mir-6882, hsa-mir-6883, hsa-mir-6884, hsa-mir-6885, hsa-mir-6886, hsa-mir-6887, hsa-mir-6888, hsa-mir-6889, hsa-mir-6890, hsa-mir-6891, hsa-mir-6892, hsa-mir-6893, hsa-mir-6894, hsa-mir-6895, hsa-mir-7-1, hsa-mir-7-3, hsa-mir-708, hsa-mir-7106,
hsa-mir-7107, hsa-mir-7108, hsa-mir-7109, hsa-mir-711, hsa-mir-7110, hsa-mir-7111, hsa-mir-7112, hsa-mir-7113, hsa-mir-7114, hsa-mir-7150, hsa-mir-7151, hsa-mir-7152, hsa-mir-7153, hsa-mir-7155, hsa-mir-7157, hsa-mir-7159, hsa-mir-7160, hsa-mir-7161, hsa-mir-7162, hsa-mir-718, hsa-mir-744, hsa-mir-759, hsa-mir-760, hsa-mir-761, hsa-mir-762,
hsa-mir-765, hsa-mir-766, hsa-mir-769, hsa-mir-770, hsa-mir-7703, hsa-mir-7704, hsa-mir-7705, hsa-mir-7706, hsa-mir-7843, hsa-mir-7844, hsa-mir-7845, hsa-mir-7846, hsa-mir-7847, hsa-mir-7848, hsa-mir-7850, hsa-mir-7851, hsa-mir-7852, hsa-mir-7854, hsa-mir-7855, hsa-mir-7856, hsa-mir-7973-2, hsa-mir-7974, hsa-mir-7975, hsa-mir-7976, hsa-mir-7977,
hsa-mir-7978, hsa-mir-802, hsa-mir-8055, hsa-mir-8057, hsa-mir-8058, hsa-mir-8059, hsa-mir-8063, hsa-mir-8064, hsa-mir-8066, hsa-mir-8067, hsa-mir-8070, hsa-mir-8072, hsa-mir-8073, hsa-mir-8074, hsa-mir-8075, hsa-mir-8076, hsa-mir-8077, hsa-mir-8078, hsa-mir-8079, hsa-mir-8082, hsa-mir-8083, hsa-mir-8084, hsa-mir-8085, hsa-mir-8086, hsa-mir-8089,
hsa-mir-8485, hsa-mir-873, hsa-mir-876, hsa-mir-877, hsa-mir-885, hsa-mir-887, hsa-mir-9-1, hsa-mir-9-2, hsa-mir-9-3, hsa-mir-921, hsa-mir-922, hsa-mir-924, hsa-mir-92a-1, hsa-mir-92b, hsa-mir-93, hsa-mir-933, hsa-mir-935, hsa-mir-936, hsa-mir-937, hsa-mir-938, hsa-mir-939, hsa-mir-940, hsa-mir-941-1, hsa-mir-941-2, hsa-mir-941-3,
hsa-mir-941-4, hsa-mir-941-5, hsa-mir-942, hsa-mir-943, hsa-mir-944, hsa-mir-95, hsa-mir-96, hsa-mir-9718, hsa-mir-98, hsa-mir-9851, hsa-mir-9898, hsa-mir-9899, hsa-mir-9900, hsa-mir-9986, hsa-mir-99a, hsa-mir-99b

microRNA set: Uterus
